Organism: Homo sapiens
Source: miEAA, miRPathDB GO Biological process mature

microRNAs (1):
hsa-miR-7854-3p

microRNA set: closure of optic fissure
